Organism: Rattus norvegicus
Source: miEAA, GO Annotations indirect mature

microRNAs (1):
- rno-miR-290

microRNA set: protein retention in Golgi apparatus (GO:0045053)
